microRNA set: viral capsid secondary envelopment (GO:0046745)
Species: Mus musculus
Database: miEAA, GO Annotations indirect mature

microRNAs (2):
- mmu-miR-15a-5p
- mmu-miR-9-5p
